Organism: Mus musculus
Source: miEAA, GO Annotations indirect mature

microRNAs (10):
mmu-miR-27a-3p, mmu-miR-23b-3p, mmu-miR-27b-3p, mmu-miR-23b-5p, mmu-miR-7b-5p, mmu-miR-155-5p, mmu-miR-140-5p, mmu-miR-324-3p, mmu-miR-24-3p, mmu-miR-136-5p

microRNA set: sterol response element binding (GO:0032810)
